Organism: Homo sapiens
Source: KEA3, ARCHS4.coexp library
Content: genes co-expressed with the kinase across public RNA-seq samples

Co-expressed genes (300):
AASS, ABHD12B, ABL1, ACVR2B, ADAM33, ADAMTS12, ADAMTS2, ADAMTS7, ADGRA2, ADGRL1, ADGRL2, AEBP1, AMOTL2, ANGPTL2, ANOS1, APP, ARHGEF17, ARMCX2, ATN1, AUTS2, B4GALNT4, B4GALT2, BCAR1, BCL9, BOC,
C13orf42, CACHD1, CACNG7, CARM1, CAVIN1, CBX1, CBX2, CD24, CD248, CD276, CDC42BPB, CDH11, CECR2, CGNL1, CKAP4, CLDN6, CLIC4, CLMP, CNMD, CNOT12, COL11A1, COL14A1, COL16A1, COL18A1, COL1A1,
COL1A2, COL26A1, COL4A2, COL5A1, COL6A1, COL6A2, COL6A3, CPZ, CRIPTO, CSNK1E, CTNNA1, CYP2S1, DAB2IP, DAG1, DBN1, DCHS1, DDR2, DNMT3B, DOCK1, DPPA4, DPYSL3, EFEMP2, EFS, EHD2, EIF2AK4,
EMILIN1, EPHA1, EPHB4, ERCC2, EVC, EXTL3, FBLN1, FBLN2, FBN3, FBXL19, FBXL7, FERMT2, FGD1, FGF2, FKBP10, FRAS1, FSCN1, FSTL1, FZD2, FZD7, GFPT2, GJA1, GJC1, GLDC, GLI2,
GLIS2, GPC4, GPR176, GPX8, GRIK5, GYG2, HES3, HHLA1, HIP1, HMGA1, HMGA2, HNRNPA1, HS6ST1, IGDCC3, IGF2BP1, IGF2BP2, IGF2BP3, IGLON5, IL17RD, ILF3, IPO5, ITGB5, JADE1, JARID2, KANK2,
KDM1A, KHSRP, KIF26A, KIF7, KIRREL1, L1TD1, LAMA4, LAMB1, LAMB2, LAMC1, LAPTM4B, LGR4, LIN28A, LIN28B, LLGL1, LMNB2, LOC102724560, LOXL1, LOXL2, LRIG1, LRP1, LRRK1, LRRN1, LZTS2, MAP4,
MARCKSL1, MEGF8, MFAP2, MFGE8, MLEC, MMP2, MPDZ, MRC2, MRGPRF, MTA3, MTCL1, MXRA5, MXRA8, MYH10, NACC1, NASP, NAV2, NDST1, NECTIN2, NEO1, NES, NFATC4, NFE2L1, NID1, NLGN2,
NLGN4X, NLN, NOTCH3, NT5DC2, NUCKS1, NXN, NYNRIN, OBSL1, OLFM2, P3H3, PAICS, PAWR, PCDH1, PCDH18, PCGF2, PCOLCE, PDGFRB, PHC1, PHC1P1, PHGDH, PHLDB1, PKDCC, PLCG1, PLEKHG4B, PLEKHG5,
PLXNA1, PODN, PODXL, POFUT2, POLR3G, POU5F1, PRDM14, PRRC2B, PRRX1, PSIP1, PTGIS, PTK7, PTMS, PTPN13, PTPRF, PTPRG, PTPRS, PXDN, QSER1, RAI14, RBPMS, RBPMS2, RCC2, RCN1, RCOR2,
ROR1, RRAS2, SALL1, SALL2, SALL4, SASH1, SCARF2, SCRN1, SELENON, SEMA6A, SEPHS1, SEPTIN10, SEPTIN11, SEPTIN2, SERPINH1, SFRP1, SFRP2, SH3BP4, SH3PXD2B, SINHCAF, SIX5, SKI, SLC16A1, SLC7A3, SMARCA4,
SMARCC1, SMO, SNRPN, SOX12, SOX2, SOX21, SPARC, SPRY4, SYDE1, SYNGAP1, TBC1D16, TCF3, TCF7L1, TEAD1, TEAD2, TEAD3, TENM3, TENT5B, TERF1, THY1, TIMP2, TMEFF1, TMEM47, TNC, TRIM28,
TRIM71, TSPAN9, TTYH3, TWIST2, UBFD1, UGP2, USP44, VANGL2, VASH2, VASN, VAT1, VCL, VRTN, WWC2, ZBTB12, ZC3H7B, ZFP42, ZIC2, ZIC3, ZIC5, ZMYM3, ZNF219, ZNF423, ZNF532, ZSCAN10

Kinase: FGFR1 (fibroblast growth factor receptor 1)
